# regulation of primitive erythrocyte differentiation

Organism: Gallus gallus
Source: Gene Ontology annotations
Aspect: biological process
Evidence codes: IEA electronic annotation

Any process that modulates the rate, frequency, or extent of primitive erythrocyte differentiation. Primitive erythrocyte differentiation occurs as part of the process of primitive hemopoiesis.

Genes annotated directly (1):
- KDM1A (lysine demethylase 1A): involved in, IEA

Identifier: GO:0010725
Synonyms: regulation of primitive erythropoeisis; regulation of primitive RBC differentiation; regulation of primitive red blood cell differentiation
Parent terms: is a regulation of erythrocyte differentiation
Regulates: regulates primitive erythrocyte differentiation
